Organism: Homo sapiens
Source: miEAA, NPInter mature

microRNAs (11):
hsa-miR-490-3p hsa-miR-1260b hsa-miR-4314 hsa-miR-624-3p hsa-miR-1275 hsa-miR-1323 hsa-miR-3137 hsa-miR-144-3p hsa-miR-93-3p hsa-miR-1206 hsa-miR-197-3p

microRNA set: MRPL49
